positive regulation of thymocyte migration
Mus musculus, Gene Ontology annotations

Any process that activates or increases the frequency, rate or extent of thymocyte migration.

Identifier: GO:2000412
Synonyms: positive regulation of thymic lymphocyte migration
Parent terms: is a positive regulation of T cell migration; is a regulation of thymocyte migration
Regulates: positively regulates thymocyte migration
Child terms with annotated genes: positive regulation of fibronectin-dependent thymocyte migration (1)
Aspect: biological process
Evidence codes: IDA direct assay; IMP mutant phenotype; TAS traceable author statement

Genes annotated directly (3):
- Xcl1 (chemokine (C motif) ligand 1): involved in, IDA PMID:7973732
- Ccr2 (C-C motif chemokine receptor 2): involved in, IMP PMID:29930553
- Ccr7 (C-C motif chemokine receptor 7): involved in, TAS PMID:11700037

Further genes annotated to more specific terms (1):
Adam8
